RNA Polymerase III Transcription
Homo sapiens, Harmonizome dataset Reactome Pathways 2014

Link: http://www.reactome.org/PathwayBrowser/#/R-HSA-74158
Set type: pathway

Genes (40):
- POLR3E (RNA polymerase III subunit E)
- BRF2 (BRF2 general transcription factor IIIB subunit)
- SNAPC1 (small nuclear RNA activating complex polypeptide 1)
- POLR2L (RNA polymerase II, I and III subunit L)
- GTF3C4 (general transcription factor IIIC subunit 4)
- POLR3GL (RNA polymerase III subunit GL)
- POLR1D (RNA polymerase I and III subunit D)
- GTF3C5 (general transcription factor IIIC subunit 5)
- POLR3D (RNA polymerase III subunit D)
- POLR3K (RNA polymerase III subunit K)
- GTF3A (general transcription factor IIIA)
- POLR3F (RNA polymerase III subunit F)
- NFIA (nuclear factor I A)
- NFIB (nuclear factor I B)
- BDP1 (BDP1 general transcription factor IIIB subunit)
- POLR3H (RNA polymerase III subunit H)
- GTF3C3 (general transcription factor IIIC subunit 3)
- BRF1 (BRF1 general transcription factor IIIB subunit)
- POLR3B (RNA polymerase III subunit B)
- POLR3C (RNA polymerase III subunit C)
- SNAPC2 (small nuclear RNA activating complex polypeptide 2)
- ZNF143 (zinc finger protein 143)
- TBP (TATA-box binding protein)
- NFIC (nuclear factor I C)
- SNAPC5 (small nuclear RNA activating complex polypeptide 5)
- GTF3C2 (general transcription factor IIIC subunit 2)
- POU2F1 (POU class 2 homeobox 1)
- POLR3A (RNA polymerase III subunit A)
- SNAPC4 (small nuclear RNA activating complex polypeptide 4)
- POLR2E (RNA polymerase II, I and III subunit E)
- NFIX (nuclear factor I X)
- GTF3C1 (general transcription factor IIIC subunit 1)
- CRCP (CGRP receptor component)
- POLR2H (RNA polymerase II, I and III subunit H)
- POLR3G (RNA polymerase III subunit G)
- SSB (small RNA binding exonuclease protection factor La)
- POLR2K (RNA polymerase II, I and III subunit K)
- SNAPC3 (small nuclear RNA activating complex polypeptide 3)
- POLR2F (RNA polymerase II, I and III subunit F)
- POLR1C (RNA polymerase I and III subunit C)
